Organism: Rattus norvegicus
Source: Gene Ontology annotations
Aspect: molecular function
Evidence codes: IBA biological aspect of ancestor; IDA direct assay; IEA electronic annotation; IPI physical interaction; ISO sequence orthology; ISS sequence or structural similarity

Genes annotated directly (9):
- Dlg4 (discs large MAGUK scaffold protein 4): enables, IDA PMID:22593058
- Jak2 (Janus kinase 2): enables, IPI with Chrna7 PMID:12244045
- Ly6g6e (lymphocyte antigen 6 family member G6E): enables, IEA; ISO
- Ly6h (lymphocyte antigen 6 family member H): enables, IBA; ISO
- Lynx1 (Ly6/neurotoxin 1): enables, IBA; ISO
- Nrxn1 (neurexin 1): enables, ISS; ISO
- Rapsn (receptor-associated protein of the synapse): enables, IEA; IBA; ISO
- Ric3: enables, IDA PMID:18420419
- Slurp2 (secreted Ly6/Plaur domain containing 2): enables, IBA; ISO

Genes annotated directly: enables, ISO (6):
- Ly6e (lymphocyte antigen 6 family member E)
- App (amyloid beta precursor protein)
- Lypd1 (Ly6/Plaur domain containing 1)
- Psca (prostate stem cell antigen)
- Rer1
- Ubxn2a (UBX domain protein 2A)

Genes annotated directly: enables, IBA (4):
Ly6al1, Ly6i, Pate14, Pate14l1

GO term: acetylcholine receptor binding
Binding to an acetylcholine receptor.
Identifier: GO:0033130
Parent terms: is a signaling receptor binding
